CLCN5
Homo sapiens, Harmonizome dataset Pathway Commons Protein-Protein Interactions

chloride channel, voltage-sensitive 5. This gene encodes a member of the ClC family of chloride ion channels and ion transporters. The encoded protein is primarily localized to endosomal membranes and may function to facilitate albumin uptake by the renal proximal tubule. Mutations in this gene have been found in Dent disease and renal tubular disorders complicated by nephrolithiasis. Alternatively spliced transcript variants have been found for this gene. [provided by RefSeq, Jan 2013] (NCBI Entrez Gene Database, 1184)

Link: http://www.ncbi.nlm.nih.gov/gene/1184
Set type: interacting protein
Association: protein-protein associations from low-throughput or high-throughput protein-protein interaction data
Measurement: association by data aggregation

Genes (7):
- NRF1 (nuclear respiratory factor 1)
- BAG3 (BAG cochaperone 3)
- UBC (ubiquitin C)
- WWP1 (WW domain containing E3 ubiquitin protein ligase 1)
- WWP2 (WW domain containing E3 ubiquitin protein ligase 2)
- CFL1 (cofilin 1)
- MAGI1 (membrane associated guanylate kinase, WW and PDZ domain containing 1)
